# primary ovarian insufficiency 16

Organism: Homo sapiens
Source: Alliance of Genome Resources disease annotations
Evidence codes: IAGP association of genotype and phenotype; IEA electronic annotation

A primary ovarian insufficiency that is characterized by onset of amenorrhea early in the fourth decade of life, accompanied by elevated follicle-stimulating hormone levels and low estradiol levels and that has material basis in heterozygous mutation in the BNC1 gene on chromosome 15q25.

Associated genes (1):
- BNC1 (basonuclin zinc finger protein 1): implicated via orthology, IEA based on Bnc1 (Mmu) | implicated, IAGP

Identifier: DOID:0080873
Synonyms: genetic non-acquired premature ovarian failure; POF16; premature ovarian failure 16
Parent terms: is a autosomal dominant disease; is a primary ovarian insufficiency
